Organism: Homo sapiens
Source: Gene Ontology annotations
Aspect: biological process
Evidence codes: IEA electronic annotation; IMP mutant phenotype; ISS sequence or structural similarity

Genes annotated directly (4):
- ITGA3 (integrin subunit alpha 3): acts upstream of or within, ISS
- HTR1A (5-hydroxytryptamine receptor 1A): involved in, ISS; IEA
- LRRK2 (leucine rich repeat kinase 2): involved in, IMP PMID:20659558; IEA
- ABL2 (ABL proto-oncogene 2, non-receptor tyrosine kinase): acts upstream of or within, ISS

Genes annotated directly: involved in, IEA (7):
- ABAT (4-aminobutyrate aminotransferase)
- AGTR2 (angiotensin II receptor type 2)
- CHRD (chordin)
- EIF4A3 (eukaryotic translation initiation factor 4A3)
- JPH3 (junctophilin 3)
- NOG (noggin)
- SLC1A1 (solute carrier family 1 member 1)

Further genes annotated to more specific terms (9):
- DLG4 (discs large MAGUK scaffold protein 4)
- DRD4 (dopamine receptor D4)
- PENK (proenkephalin)
- ATP1A2 (ATPase Na+/K+ transporting subunit alpha 2)
- TUBA1A (tubulin alpha 1a)
- APOE (apolipoprotein E)
- NLGN2 (neuroligin 2)
- BLOC1S6 (biogenesis of lysosomal organelles complex 1 subunit 6)
- CRBN (cereblon)

GO term: exploration behavior
The specific behavior of an organism in response to a novel environment or stimulus.
Identifier: GO:0035640
Synonyms: exploration behaviour; exploratory behavior; exploratory behaviour
Parent terms: is a behavior
Child terms with annotated genes: locomotory exploration behavior (10)
